Short rib-polydactyly syndrome, Saldino-Noonan type ORPHA:93270
Homo sapiens, Enrichr library Orphanet Augmented 2021

Set type: genes associated with a disease
Resource: http://www.orphadata.org/

Genes (101):
- BMPR1A (bone morphogenetic protein receptor type 1A)
- YAP1 (Yes1 associated transcriptional regulator)
- PCDH7 (protocadherin 7)
- ZNF112 (zinc finger protein 112)
- CACHD1 (cache domain containing 1)
- EML1 (EMAP like 1)
- CACNA2D1 (calcium voltage-gated channel auxiliary subunit alpha2delta 1)
- FER (FER tyrosine kinase)
- AFF4 (ALF transcription elongation factor 4)
- IFT81 (intraflagellar transport 81)
- DYNC2H1 (dynein cytoplasmic 2 heavy chain 1)
- SH3D19 (SH3 domain containing 19)
- TRIM2 (tripartite motif containing 2)
- CEP290 (centrosomal protein 290)
- TENM3 (teneurin transmembrane protein 3)
- SMAD5 (SMAD family member 5)
- PTPN13 (protein tyrosine phosphatase non-receptor type 13)
- PCLO (piccolo presynaptic cytomatrix protein)
- ZFHX4 (zinc finger homeobox 4)
- LRRC49 (leucine rich repeat containing 49)
- TMTC3 (transmembrane O-mannosyltransferase targeting cadherins 3)
- TEAD1 (TEA domain transcription factor 1)
- TANC2 (tetratricopeptide repeat, ankyrin repeat and coiled-coil containing 2)
- MAGI3 (membrane associated guanylate kinase, WW and PDZ domain containing 3)
- DIXDC1 (DIX domain containing 1)
- PLCB4 (phospholipase C beta 4)
- TP53BP1 (tumor protein p53 binding protein 1)
- ALMS1 (ALMS1 centrosome and basal body associated protein)
- PARD3B (par-3 family cell polarity regulator beta)
- IFT80 (intraflagellar transport 80)
- PTPN14 (protein tyrosine phosphatase non-receptor type 14)
- GLI3 (GLI family zinc finger 3)
- RASSF8 (Ras association domain family member 8)
- CDC42BPA (CDC42 binding protein kinase alpha)
- RASAL2 (RAS protein activator like 2)
- WWC2 (WW and C2 domain containing 2)
- PSD3 (pleckstrin and Sec7 domain containing 3)
- CLOCK (clock circadian regulator)
- FIGN (fidgetin, microtubule severing factor)
- DOCK7 (dedicator of cytokinesis 7)
- WDR35 (WD repeat domain 35)
- PIK3C2A (phosphatidylinositol-4-phosphate 3-kinase catalytic subunit type 2 alpha)
- ZC3H14 (zinc finger CCCH-type containing 14)
- DST (dystonin)
- SLIT2 (slit guidance ligand 2)
- CAP2 (cyclase associated actin cytoskeleton regulatory protein 2)
- PFN2 (profilin 2)
- ENAH (ENAH actin regulator)
- ROBO1 (roundabout guidance receptor 1)
- MID1 (midline 1)
- MAP1B (microtubule associated protein 1B)
- MYO9A (myosin IXA)
- ITSN1 (intersectin 1)
- PTPN21 (protein tyrosine phosphatase non-receptor type 21)
- TMEM67 (transmembrane protein 67)
- LIFR (LIF receptor subunit alpha)
- SMARCA1 (SNF2 related chromatin remodeling ATPase 1)
- LCA5 (lebercilin LCA5)
- TUB (TUB bipartite transcription factor)
- TUSC3 (tumor suppressor candidate 3)
- NCKAP1 (NCK associated protein 1)
- ZNF462 (zinc finger protein 462)
- RBFOX2 (RNA binding fox-1 homolog 2)
- HECTD2 (HECT domain E3 ubiquitin protein ligase 2)
- MARK1 (microtubule affinity regulating kinase 1)
- NBEA (neurobeachin)
- PYGO1 (pygopus family PHD finger 1)
- TANC1 (tetratricopeptide repeat, ankyrin repeat and coiled-coil containing 1)
- ERC1 (ELKS/RAB6-interacting/CAST family member 1)
- CPLANE1 (ciliogenesis and planar polarity effector complex subunit 1)
- PLEKHA5 (pleckstrin homology domain containing A5)
- ADGRL2 (adhesion G protein-coupled receptor L2)
- PGAP1 (post-GPI attachment to proteins inositol deacylase 1)
- FAT1 (FAT atypical cadherin 1)
- GLRB (glycine receptor beta)
- TJP1 (tight junction protein 1)
- NF1 (neurofibromin 1)
- RPGRIP1L (RPGRIP1 like)
- CC2D2A (coiled-coil and C2 domain containing 2A)
- ZFYVE9 (zinc finger FYVE-type containing 9)
- MYH10 (myosin heavy chain 10)
- PTPRG (protein tyrosine phosphatase receptor type G)
- NUAK1 (NUAK family kinase 1)
- EXOC6B (exocyst complex component 6B)
- DYNC1H1 (dynein cytoplasmic 1 heavy chain 1)
- PPP2R3A (protein phosphatase 2 regulatory subunit B''alpha)
- DOCK1 (dedicator of cytokinesis 1)
- CDON (cell adhesion associated, oncogene regulated)
- LRP11 (LDL receptor related protein 11)
- LRP6 (LDL receptor related protein 6)
- ARHGEF12 (Rho guanine nucleotide exchange factor 12)
- NLGN1 (neuroligin 1)
- TRPC1 (transient receptor potential cation channel subfamily C member 1)
- MAGI1 (membrane associated guanylate kinase, WW and PDZ domain containing 1)
- ARHGAP5 (Rho GTPase activating protein 5)
- FAT4 (FAT atypical cadherin 4)
- DZIP1 (DAZ interacting zinc finger protein 1)
- ANTXR1 (ANTXR cell adhesion molecule 1)
- ZMYM4 (zinc finger MYM-type containing 4)
- CAMSAP2 (calmodulin regulated spectrin associated protein family member 2)
- MPDZ (multiple PDZ domain crumbs cell polarity complex component)
